Organism: Rattus norvegicus
Source: miEAA, miRWalk Pathways mature

microRNAs (9):
rno-miR-132-3p rno-miR-335 rno-miR-212-3p rno-miR-24-3p rno-miR-214-3p rno-miR-384-5p rno-miR-34a-5p rno-miR-290 rno-miR-133a-3p

microRNA set: P00005 Angiogenesis
